Gene list: SOX9 26525672 Chip-Seq Limbbuds Mouse
Species: Mus musculus
Database: Enrichr library ChEA 2022
Study: PMID:26525672
Set type: target genes near binding peaks of a transcription factor in ChIP experiments
Resource: https://maayanlab.cloud/chea3/

Genes (993):
Egfr, Ccdc88c, Plekhm3, Dot1l, Gdf11, Psme3, Pip4k2b, Rpf2, Lgr5, Osbp2, Hecw2, Map3k3, Sf3b1, Marcks, Atp10b, Chit1, Efcab5, Tmem229b, Stat4, Akap6, Pa2g4, Utp18, Susd4, Tbx4, Kif26b,
Bcas3, Lpin1, Cnih3, Ascc1, Il1rl2, Ctse, Pemt, Kcnk13, Cdk19, Asb18, Btg1, Mnt, Rdm1, Cdh19, Pask, Trib2, Nmur2, Msc, Drg2, Hmcn1, Mettl13, Dip2a, Ttc19, Dnpep, Pam,
Usp44, Kcnq5, Mmp28, Tmem177, Cspp1, Kcnt2, Nt5dc3, Tmem63a, Prrx1, Gorab, Syne1, Rufy1, Slc41a1, Mgat4a, Ttc32, Slc39a3, Terf1, Galnt10, Tmem97, Sgca, Rgs8, Abr, Serpine2, Hdac2, Sost,
Llph, Eya1, Galc, Srsf1, Fam163a, Lbr, Enpp1, Vwc2, Timm13, Srp9, Bcl11a, Nmt1, Frs2, Cops5, Tmem14a, Hsfy2, Trim47, Myh10, Map3k5, Prps1l1, Efcab10, Mitd1, Aig1, Nherf1, Chpf,
Tmem185b, Ctnna3, Rai1, Hddc2, Mmd, Tmtc2, Sostdc1, Adra1b, Fmo1, Proca1, Hspa4, Arl4a, Ahi1, Arhgap5, Tpo, Rel, Hexim1, Mtif2, Nhej1, Cnpy2, Llgl1, Zfp36l1, Ankrd45, Cited2, Nmnat2,
Nubpl, Usp43, Mbd6, Ptpn21, Nhlh1, Znhit3, Thsd7b, Nlk, Mapt, Tns3, Elac2, Rpl7, Ano4, Derl2, Prima1, Insig2, Krt23, Slc35e4, Abcc3, Itpkb, C1ql2, Stk10, C1d, Nsf, Nptx1,
Cenpw, Myb, Sp4, Midn, Dnajc14, Pctp, Glul, Tle6, Phactr2, Mpzl1, Epha4, Drc8, Clint1, Tmbim1, Hs3st3a1, Pdss2, Wfikkn2, Idh1, Pex3, Bahcc1, Fbxo7, Slc6a15, Mtmr4, Mis12, Tmx1,
Akt3, Hhat, Dcaf8, Ttc8, Myo18a, Atxn7l3b, Cdk5rap3, Adhfe1, Fdxr, Oaz1, Flrt2, Sdc1, Pard3b, Poc1b, Adarb1, Vma22, Fam178b, Meox2, Gas2l3, Angptl1, Ncln, Akap12, Synrg, Osr1, Iyd,
Acadl, Pax3, Igf1, Rhobtb1, Myo1b, Polr2a, Tspyl1, Ccdc59, Rasl10a, Bcl11b, Ifngr1, Mbip, Sag, Cops8, Cltc, Tab2, Pmch, Arl16, Ppfia2, Mycbpap, Acsf2, L3mbtl3, Plagl1, Id2, Pdcl3,
Fastkd2, Rfx4, Kcnk2, Tnr, Ppox, Tmed10, Med23, Zc3h12d, Slc24a4, Stat5b, Mthfd1l, Tmcc3, Stau2, Vezf1, Macc1, Rrp1, Gas7, Nuak1, Kcnab3, Ptma, Nek7, Col3a1, Per2, Gprc5c, Krr1,
Dsel, Cdk1, Ptpn14, Akap7, Fam174a, Gzmm, Lrig3, Luc7l3, Tfb2m, Sp2, Nif3l1, Bzw1, Ascl1, Tex14, Ormdl2, Unc80, P4ha1, Rgs9, Lmx1a, Cradd, Cd164, Tgfbrap1, Acbd3, Wipi1, Snrpd3,
Bend6, Rhoj, Tcp11l2, Ankzf1, Cntn2, Ndufs7, Canx, Gabrp, Apob, Egr2, Arf6, Nbas, Kctd3, Rpain, Per1, Dlk1, Nckap5, Fstl4, Vta1, Sarnp, Cnot2, Timp2, Engase, Ddc, Rnf145,
Nedd1, Col9a1, Nxn, Nup88, Rnf144a, Fam181a, Lta4h, Gphn, Zranb3, Ankrd48, Nap1l1, Fancl, Cpeb4, Cand1, Ypel2, Hlf, Meis1, Hsp90b1, Moxd1, Ralgps2, Thg1l, Hace1, Kctd18, Tekt3, Kdm6b,
Arl4d, Hdac4, Cenpf, Tnfaip3, Eea1, Ostm1, Ddx1, Zmiz2, Krt32, Il23a, Metrnl, Prr11, Kcnip1, Kpnb1, Slc39a11, Mlx, Rhbdd3, Ankrd39, Acbd6, Fbxo28, Cdc42se2, Rnf130, Vangl2, Rpl10l, Arl8a,
Mfsd11, Sesn1, Armc2, Plekhg1, Slco4c1, Vps53, Nus1, Kcne4, Hormad2, Rrp15, Gja1, Prim2, Nsg2, Fhl2, Mgat5, Hnrnpab, Rassf5, Tlk2, Rara, Ptprb, Dse, Gdf9, Scml4, Ctla4, Nfasc,
Foxo3, Vrk2, Tmed8, G3bp1, Enpp3, Mpz, Cdh7, Fam20b, Derl3, Uap1, Anxa6, Rabgap1l, Qtgal, Cpm, Sel1l, G0s2, Syt14, Wdr89, Dhrs7c, Aff3, Wnk4, Dstyk, Fzd2, Ccdc57, Tmem163,
Fbln5, Nudt4, Dcn, Itgb3, Lonrf2, Rab23, Psmb6, Dpf3, Gls, Tmcc2, Bcl2, Pex13, Rps12, Rpl27, Nfyb, Eef2, Pus10, Cd247, Mfap3, Slc40a1, Gtf3c3, Rptor, Pde7b, Imp4, Sox9,
Ctdsp1, Ipcef1, Adipor1, Shisa6, Arid5b, Fam135a, Pappa2, Ankrd44, Mrpl30, Tbc1d16, Ksr1, Cdc50b, Tmem95, Lsm12, Cmpk2, Sec14l2, Dcaf7, Ado, Tbcd, Lrriq1, Nog, Pdk2, Samd5, Mcm3ap, Tom1l1,
Sparc, Akap1, Sec14l1, Phyhipl, Irs1, Cdc40, Hpcal1, Peli1, Cacng4, Atp1a2, Gopc, Nmbr, Cry1, Dcbld1, Six6, Polr2e, Rdh10, Twist2, Wasf1, Sap30bp, Usp22, Aarsd1, Col13a1, Klf7, Tbc1d30,
Pms1, Usp15, Dnajb12, Mnat1, Dusp14, Chst11, Lama4, Ppil4, Fmo2, Smarcal1, Unc5b, Dnajc7, Slc26a4, Cxcr1, Cnot6, Ccdc85a, Mxra7, Tlr5, Mlph, Slc9a2, Clasp1, Gpr37l1, Inpp4a, Adora1, Fn1,
Gas2l1, B3gat2, Sp8, Cnst, Rab34, Inpp1, Ap1s3, Pwwp2a, Slit3, Cxcr4, Kcnj16, Cps1, Ube2b, Jmjd6, Agap1, Ascc3, Rapgef5, Stxbp4, Atpaf2, Nlgn2, Jmjd1c, Srp68, Sec23a, Gpc1, Nrp2,
Mbtd1, Slc16a7, Rpl19, Cpsf4l, Gadd45b, Flot2, Hlx, Nr5a2, Spats2l, Dgka, Nos1ap, Tmem17, Sgk1, Rtn4rl1, Col4a4, Mink1, Smtn, Sec16b, Nf2, Cxcr2, Hs3st3b1, Ndufs2, Cenpo, Ccdc150, Nkiras2,
Foxi1, Adamts4, Dcaf6, Spata7, Pelp1, Pole2, Smtnl2, Axin2, Eapp, Npl, Abl2, Sar1b, Pdlim4, Shroom1, Cnnm4, Ccdc42, Actr3, Prdm14, Hus1, Enpp7, Anapc16, Epm2a, Asgr1, Ptprq, Calm1,
Prelp, Nfe2l1, Tcf3, Ust, Xrcc5, Hand1, Mpp2, Sdhc, Ptrh2, Pde6d, Pnkd, Rtkn2, Spata17, Timp3, Taf15, Rrm2, Rock2, Chst3, Edar, Gng7, Nrbf2, Cox10, Tmpo, Ank3, Dus1l,
Sertad4, Ptchd3, Bbs10, Il10, Ddx18, Slc16a10, Kremen1, Ncf2, Wdr75, Chi3l1, Nuf2, Map4k4, Anks1b, Rhbdd1, Rab32, Klhl20, Rabif, Cbx1, Tmem182, Tmem101, Prox1, Rab5b, Rhbdf1, Rfx6, Smg7,
Ranbp2, Asf1a, Tmem100, Tex2, Dohh, Mdh1b, Slc9a4, Sertad2, Smg6, Mdm2, Rps6kl1, Mrps9, Igfbp4, Stx8, Rftn2, Tjp3, Dicer1, Bivm, Igsf8, Trpv3, Uqcrq, Hgs, Tysnd1, Serpinb8, Ttc9,
Ccdc121, Adam11, Plxnc1, Jdp2, Rps6kc1, Inhbb, Kcnf1, Tspan8, Pip5k1c, Cops7b, Ift54, Rffl, Slc36a2, Rnasek, Fam161a, Perp, Rnf217, Foxn3, Tet1, Dpp10, Spock2, Nfic, Zswim7, Dusp18, Slc35b1,
Ncoa2, Dcdc2c, Apc2, Cabin1, Ush2a, Prex2, Nck2, Rassf9, Xpo1, Sash1, Nf1, Stx6, Tsn, Itgb8, Kdsr, Csrp2, Wrap53, Dlx4, Grip1, Ewsr1, Jph1, Stx7, Pbx1, R3hdm1, Wsb1,
Snx3, Grik2, Slc35f1, Lum, Ngfr, Ifi35, Gli2, Msrb3, Slc25a21, Mcm3, Farsb, Lamc1, Aanat, Sh3bp4, Xcl1, Edem3, Inf2, Tatdn3, Arpc5, Olig3, Fmo4, Zbtb41, Eif4a1, Ugp2, Rap1b,
Ccdc69, Reep3, Tmem179, Enah, Ppm1h, G6pc3, Snrpe, Glod4, Efnb3, Satb2, Fmod, P4hb, Cenpv, Usp32, Rgs17, Rims1, Aldh8a1, Adamts14, Srgap2, Cpsf6, Eya4, Cd28, Pan2, Nin, Stk17b,
Nup43, Rab3gap2, Cnksr3, Snrnp25, Tmem9, Oprm1, Pxdn, Dusp6, Rasl10b, Tmem131, Hsf2, Fmn2, Pno1, Arhgap18, Socs7, Greb1, Spag7, Ppp1r7, Rgs18, Zpbp, Cdc42ep4, Prkch, Ccar1, Ankfn1, Utrn,
Dock2, Tom1l2, Col5a2, Dner, Ccdc6, Trim17, Etaa1, Sf3b5, Creg2, Il9r, Npas2, Prkar2b, Max, Lrp1, Cacnb1, Hs6st1, Wscd1, Ddit3, Kifap3, Fzd7, Slc2a12, Sdk2, Fam72a, Kctd2, Trhde,
Dst, Pla2g4a, Psmd3, Cnrip1, Dph1, Ppil3, Gpx4, Ntn1, Angel1, Tbx2, Tcea1, Dnm3, Prss38, Arl4c, Adam19, Cuedc1, Osbpl8, Srgap1, Phf12, Tns4, Kcnj2, Rtn4, Ndufa10, Ehbp1, Ppp1r9b,
Mrpl44, Tor1aip1, Cyth1, B4galnt2, Slc35e3, Pkhd1, Gpatch2, Icos, Il22ra2, Gpr55, Tsfm, Ndufb3, Lhx1, Pcgf2, Sox11, Rspo3, Flcn, Lyplal1, Atf6, Hmga2, Ndufs1, Cacna1g, Pcmtd1, Amd1, Prdx6,
Cnnm3, Aftph, Bclaf1, Ranbp17, Ppp2r5a, Ubtd2, Sulf1, Mycn, Nsl1, Cdh20, Fut8, Zbtb7a, Stat3, Traf3ip3, Znrf3, Grb10, Ebf1, Actg1, Plekhh1, Erbb3, Slc4a3, Tmem26, Cs, Nenf, Sphk1,
Ddx56, Gulp1, Pign, Tbc1d10a, Msi2, Col23a1, Ttc7b, Dact1, Cdh23, Npc2, Bmpr2, Mrps23, Nampt, Top2a, Plxna2, Os9, Wwc1, Lama2, Phlda3, Cep68, Fyn, Mfsd6, Atp6v1h, Nhsl1, Nppc,
Elk3, Xpr1, Kif1a, Cfl2, Syn3, Cdrt4, Esrrg, Rab11fip4, Fam114a2, Brip1, Pigm, Mical1, Atg9a, Hap1, Stac2, Nova1, Gfpt2, Mrpl12, Timeless, Dis3l2, Bicc1, Pcnt, Tle2, Psmb3, Tgfb2,
Map2k6, Phlpp1, Sipa1l1, Nkain2, Ddit4, Cacna1e, Nt5c1b, Pcmt1, Prep, Ivns1abp, Best3, Ptprk, P4ha2, Col1a1, Ralb, Asb1, Limk2, Txnrd1, Tmem198, Slc43a2, Rfpl4b, Lhx9, Phlda1, Cdkl3, Smyd3,
Slc38a6, Adat2, Tpp2, Gsc, Creb1, Cwc25, Gli1, Ino80d, Plcl1, Mat2b, Hhipl1, Rbbp5, Tns1, Hs1bp3, Etv1, Ilkap, Acot1, Frmd6, Clec14a, Pah, Sned1, Mtmr3, Tnrc6c, Pmp22, Cbx8,
Esr1, Plekhg3, Mreg, Prkca, Tfam, Chrnb1, Dusp10, Sco1, Nucks1, Arhgap23, Pitpnc1, Vrk1, Fgf11, Abca12, Ahr, Sema4c, Pid1, Zmynd15
